GO term: negative regulation of vitamin D biosynthetic process
Species: Gallus gallus
Database: Gene Ontology annotations
Description: Any process that decreases the rate, frequency or extent of a vitamin D biosynthetic process. Vitamin D biosynthesis is the chemical reactions and pathways resulting in the formation of vitamin D, any of a group of related, fat-soluble compounds that are derived from delta-5,7 steroids and play a central role in calcium metabolism. Specific forms of vitamin D include calciferol (ergocalciferol; vitamin D2) and cholecalciferol (calciol; vitamin D3).
Identifier: GO:0010957
Parent terms: is a negative regulation of steroid biosynthetic process; is a negative regulation of vitamin metabolic process; is a regulation of vitamin D biosynthetic process
Regulates: negatively regulates vitamin D biosynthetic process
Aspect: biological process
Evidence codes: IEA electronic annotation

Genes annotated directly (1):
- NFKB1 (nuclear factor kappa B subunit 1): involved in, IEA
